MIMOSINE
Homo sapiens, Probes & Drugs

Targets (6):
- CCL2 (C-C motif chemokine ligand 2): inhibitor
- DOHH (deoxyhypusine hydroxylase): biochemical pActivity 5.3
- PPO1: biochemical pActivity 5.43
- PPO2: biochemical pActivity 5.43
- SHMT1 (serine hydroxymethyltransferase 1): inhibitor
- TYR (tyrosinase): inhibitor; cellular pActivity 5.0
